GO term: eukaryotic translation initiation factor 2 complex
Species: Gallus gallus
Database: Gene Ontology annotations
Description: Complex of three heterogeneous polypeptide chains, that form a ternary complex with initiator methionyl-tRNA and GTP. This ternary complex binds to free 40S subunit, which subsequently binds the 5' end of mRNA.
Identifier: GO:0005850
Synonyms: eIF-2; eIF2
Parent terms: is a protein-containing complex; part of cytoplasm
Aspect: cellular component
Evidence codes: IBA biological aspect of ancestor; IEA electronic annotation; ISS sequence or structural similarity

Genes annotated directly (3):
- EIF2A (eukaryotic translation initiation factor 2A): part of, ISS; IBA
- EIF2S1 (eukaryotic translation initiation factor 2 subunit alpha): part of, IBA; IEA; ISS; ISS PMID:31836389
- EIF2S3 (eukaryotic translation initiation factor 2 subunit gamma): part of, IBA; ISS; ISS PMID:31836389
